Organism: Rattus norvegicus
Source: Gene Ontology annotations
Aspect: molecular function
Evidence codes: IBA biological aspect of ancestor; IDA direct assay; IEA electronic annotation; IPI physical interaction; ISO sequence orthology; ISS sequence or structural similarity

Genes annotated directly (18):
- Srp72 (signal recognition particle 72): contributes to, ISO
- Rack1 (receptor for activated C kinase 1): enables, IEA; ISS; IBA; ISO
- Sec61a1 (SEC61 translocon subunit alpha 1): enables, ISS; IBA; IEA; ISO
- Dnajc2 (DnaJ heat shock protein family (Hsp40) member C2): enables, IEA; IBA
- Eif2s1 (eukaryotic translation initiation factor 2 subunit alpha): enables, IBA; IEA; ISO
- Eef2 (eukaryotic translation elongation factor 2): enables, IDA PMID:2390990; IBA; IEA; ISO
- Naa15 (N(alpha)-acetyltransferase 15, NatA auxiliary subunit): contributes to, IEA; ISO | enables, ISO
- Efl1 (elongation factor like GTPase 1): enables, IBA; IEA; ISO
- Rpn2 (ribophorin II): enables, IDA PMID:418074
- Stau2 (staufen double-stranded RNA binding protein 2): enables, IDA PMID:12140260
- Srp68 (signal recognition particle 68): contributes to, IEA; ISO
- Naa10 (N(alpha)-acetyltransferase 10, NatA catalytic subunit): contributes to, IEA; ISO
- Srp19 (signal recognition particle 19): contributes to, IEA; ISO
- Rps21 (ribosomal protein S21): enables, ISS
- Pttg1 (PTTG1 regulator of sister chromatid separation, securin): enables, IPI with RGD:733640 PMID:9915854
- Zfp598 (zinc finger protein 598): enables, IBA; ISO
- Sec61a2 (SEC61 translocon subunit alpha 2): enables, IBA; IEA; ISO
- Habp4 (hyaluronan binding protein 4): enables, ISS

Genes annotated directly: enables, ISS; ISO (8):
Abcf1, Bag6, Eri1, Ighmbp2, Mtor, Serbp1, Shfl, Tmem147

Genes annotated directly: enables, ISO (14):
- Ang (angiogenin)
- Cpeb2 (cytoplasmic polyadenylation element binding protein 2)
- Eif3c (eukaryotic translation initiation factor 3, subunit C)
- Fmr1 (fragile X messenger ribonucleoprotein 1)
- Hspa5 (heat shock protein family A (Hsp70) member 5)
- Ifrd2 (interferon-related developmental regulator 2)
- Impact (impact RWD domain protein)
- Pym1 (PYM1 exon junction complex associated factor)
- Rpsa (ribosomal protein SA)
- Sec61b (SEC61 translocon subunit beta)
- Sec61g (Sec61 translocon subunit gamma)
- Slfn4 (schlafen family member 4)
- Uchl1 (ubiquitin C-terminal hydrolase L1)
- Ythdf3 (YTH N6-methyladenosine RNA binding protein F3)

Genes annotated directly: enables, IEA; ISO (12):
- Nomo1 (nodal modulator 1)
- Eif2a (eukaryotic translation initiation factor 2A)
- Naa16 (N(alpha)-acetyltransferase 16, NatA auxiliary subunit)
- Gemin5 (gem (nuclear organelle) associated protein 5)
- Rictor (RPTOR independent companion of MTOR, complex 2)
- Spcs1 (signal peptidase complex subunit 1)
- Ttc5 (tetratricopeptide repeat domain 5)
- Eif6 (eukaryotic translation initiation factor 6)
- Zc3h12a (zinc finger CCCH type containing 12A)
- Unk (unk zinc finger)
- Ythdf1 (YTH N6-methyladenosine RNA binding protein F1)
- Dhx9 (DExH-box helicase 9)

Genes annotated directly: enables, IBA (7):
AC118772.1, Cpeb1, Cpeb3, Cpeb4, Dap, Dapl1, Gtpbp6

Genes annotated directly: enables, IEA (8):
Eif3k, Eif5a, Eif5a2, Guf1, Letm1, Letm2, Letmd1, Ola1

Genes annotated directly: enables, ISS; IEA; ISO (6):
- Ccdc47 (coiled-coil domain containing 47)
- Map3k20 (mitogen-activated protein kinase kinase kinase 20)
- Ncln (nicalin)
- Pelo
- Sbds
- Tmco1 (transmembrane and coiled-coil domains 1)

Further genes annotated to more specific terms (43):
Zfp574, Larp1, Gtpbp10, Eif1a, Mpv17l2, AABR07064719.2, Ung, Mcts1, Nemf, Mterf4, Dhx29, Dhx33, Cpsf6, Ndufab1, Nmd3, Ltn1, Nme1, Npm1, C1qbp, Mtrfr, Uqcc5, Mrrf, Mettl17, Eral1, Rbfa,
Eif1, Mtg2, Usp16, Nsun4, Ptcd3, Mtres1, G3bp1, Tmem223, Mrm2, Mtif3, Oxa1l, Taco1, Rbm3, Malsu1, Eif1b, Mief1, Denr, Ddx3x

GO term: ribosome binding
Binding to a ribosome.
Identifier: GO:0043022
Parent terms: is a ribonucleoprotein complex binding
Child terms with annotated genes: ribosomal large subunit binding (25); ribosomal small subunit binding (16); mitochondrial ribosome binding (17)
